Maturity onset diabetes mellitus in young
Homo sapiens, Enrichr library DisGeNET

Set type: genes associated with a disease
Resource: https://www.disgenet.org

Genes (82):
- MED25 (mediator complex subunit 25)
- MTNR1B (melatonin receptor 1B)
- CD69 (CD69 molecule)
- CD36 (CD36 molecule (CD36 blood group))
- EHMT1 (euchromatic histone lysine methyltransferase 1)
- FOXA2 (forkhead box A2)
- GAD1 (glutamate decarboxylase 1)
- ISL1 (ISL LIM homeobox 1)
- PDHX (pyruvate dehydrogenase complex component X)
- PAX4 (paired box 4)
- GPD1 (glycerol-3-phosphate dehydrogenase 1)
- MAFA (MAF bZIP transcription factor A)
- TNDM (diabetes mellitus, transient neonatal)
- GGT2P (gamma-glutamyltransferase 2, pseudogene)
- GGTLC5P (gamma-glutamyltransferase light chain 5 pseudogene)
- BRCA2 (BRCA2 DNA repair associated)
- NEUROD4 (neuronal differentiation 4)
- ZGLP1 (zinc finger GATA like protein 1)
- PRKG1 (protein kinase cGMP-dependent 1)
- CEL (carboxyl ester lipase)
- CRP (C-reactive protein)
- BLK (BLK proto-oncogene, Src family tyrosine kinase)
- SLC2A2 (solute carrier family 2 member 2)
- SLC2A1 (solute carrier family 2 member 1)
- HNF4A (hepatocyte nuclear factor 4 alpha)
- IAPP (islet amyloid polypeptide)
- MAP4K2 (mitogen-activated protein kinase kinase kinase kinase 2)
- APOC3 (apolipoprotein C3)
- KCNC4 (potassium voltage-gated channel subfamily C member 4)
- TCF7 (transcription factor 7)
- APOM (apolipoprotein M)
- PCBD1 (pterin-4 alpha-carbinolamine dehydratase 1)
- TGM2 (transglutaminase 2)
- PCK1 (phosphoenolpyruvate carboxykinase 1)
- CREBBP (CREB binding lysine acetyltransferase)
- LOC102723407 (immunoglobulin heavy variable 4-38-2-like)
- PLCG1 (phospholipase C gamma 1)
- GIP (gastric inhibitory polypeptide)
- INSR (insulin receptor)
- NEUROG3 (neurogenin 3)
- HNF1B (HNF1 homeobox B)
- CYB5R4 (cytochrome b5 reductase 4)
- GCKR (glucokinase regulator)
- PDX1 (pancreatic and duodenal homeobox 1)
- PSMD9 (proteasome 26S subunit, non-ATPase 9)
- ALB (albumin)
- HNF1A (HNF1 homeobox A)
- PTPN22 (protein tyrosine phosphatase non-receptor type 22)
- KLF11 (KLF transcription factor 11)
- DNMT1 (DNA methyltransferase 1)
- GGT1 (gamma-glutamyltransferase 1)
- APPL1 (adaptor protein, phosphotyrosine interacting with PH domain and leucine zipper 1)
- PSEN1 (presenilin 1)
- GCG (glucagon)
- CD5L (CD5 molecule like)
- SACM1L (SAC1 like phosphatidylinositide phosphatase)
- ASIP (agouti signaling protein)
- ONECUT1 (one cut homeobox 1)
- NEUROD1 (neuronal differentiation 1)
- SCT (secretin)
- HK1 (hexokinase 1)
- LEPR (leptin receptor)
- APRT (adenine phosphoribosyltransferase)
- GCK (glucokinase)
- KCNA3 (potassium voltage-gated channel subfamily A member 3)
- FXYD2 (FXYD domain containing ion transport regulator 2)
- FANCD2 (FA complementation group D2)
- KCNJ1 (potassium inwardly rectifying channel subfamily J member 1)
- ADA (adenosine deaminase)
- MFAP1 (microfibril associated protein 1)
- INS (insulin)
- KCNJ11 (potassium inwardly rectifying channel subfamily J member 11)
- NR2F2 (nuclear receptor subfamily 2 group F member 2)
- APOB (apolipoprotein B)
- PTPRN (protein tyrosine phosphatase receptor type N)
- PASK (PAS domain containing serine/threonine kinase)
- ABCC8 (ATP binding cassette subfamily C member 8)
- FABP1 (fatty acid binding protein 1)
- GGTLC4P (gamma-glutamyltransferase light chain 4 pseudogene)
- GLP1R (glucagon like peptide 1 receptor)
- GGTLC3 (gamma-glutamyltransferase light chain family member 3)
- IL6R (interleukin 6 receptor)
